Prostaglandin E2 receptor EP3 (PTGER3)
Therapeutic Target Database, clinical trial target

Gene: PTGER3
Synonyms: Prostanoid EP3 receptor; Prostaglandin E2 receptor EP3 subtype; PGE2-R; PGE2 receptor EP3 subtype; PGE receptor, EP3 subtype; PGE receptor EP3 subtype
Class: GPCR rhodopsin
Function: The activity of this receptor can couple to both the inhibition of adenylate cyclase mediated by G(i) proteins, and to an elevation of intracellular calcium. Required for normal development of fever in response to pyrinogens, including IL1B, prostaglandin E2 and bacterial lipopolysaccharide (LPS). Required for normal potentiation of platelet aggregation by prostaglandin E2, and thus plays a role in the regulation of blood coagulation. Required for increased HCO3(-) secretion in the duodenum in response to mucosal acidification, and thereby contributes to the protection of the mucosa against acid-induced ulceration. Not required for normal kidney function, normal urine volume and osmolality. Receptor for prostaglandin E2 (PGE2).

Drugs by highest clinical status
Phase 2: ONO-9054 (modulator); 16,16-dimethyl-PGE2 (agonist)
Clinical trial: PGF2alpha (agonist)
Patented: BUTAPROST (antagonist)
Discontinued in Phase 2: DG041 (antagonist)
Discontinued in Phase 1: GR-63799X (modulator)
Investigative: ONO-AE5-599 (antagonist); L-798,106 (antagonist); Molecule 21 (antagonist); SC46275 (agonist); ONO-AP-324 (agonist); L-826266 (antagonist); STA2 (agonist); ONO-AE3-240 (antagonist); ONO-AE3-208 (antagonist); ONO-AE-248 (agonist); ONO-AE2-227 (antagonist); ONO-8713 (agonist); 3-(2-cinnamylphenyl)acrylic acid (inhibitor); 3-(2-(4-methoxycinnamyl)phenyl)acrylic acid (inhibitor); isocarbacyclin (agonist); fluprostenol (agonist); ONO-AE1-329 (agonist); 11-deoxy-PGE1 (agonist); FR-181157 (inhibitor); 3-(2-((E)-3-phenylprop-1-enyl)phenyl)acrylic acid (inhibitor); 17-phenyl-omega-trinor-PGE2 (agonist); I-BOP (agonist); 3-(2-(naphthalen-2-ylmethyl)phenyl)acrylic acid (inhibitor); AH6809 (antagonist); cicaprost (agonist); cloprostenol (agonist); butaprost (free acid form) (agonist); M&B 28767 (agonist); PGD2 (agonist); carbacyclin (agonist); U46619 (agonist)
